Organism: Rattus norvegicus
Source: Gene Ontology annotations
Aspect: biological process
Evidence codes: IDA direct assay

Genes annotated directly (1):
- Prmt1 (protein arginine methyltransferase 1): acts upstream of or within, IDA PMID:8663146

GO term: peptidyl-arginine methylation, to asymmetrical-dimethyl arginine
The process of methylation of peptidyl-arginine to form peptidyl-N(omega),N(omega)-dimethyl-L-arginine.
Identifier: GO:0019919
Synonyms: peptidyl-arginine methylation, to unsymmetrical-dimethyl arginine
Parent terms: is a peptidyl-arginine omega-N-methylation
